MP_OSTEOPETROSIS
Mus musculus, MSigDB 2026.2.Mm, Mammalian Phenotype Ontology

excessive formation of dense trabecular bone and excessive calcified cartilage formation; may lead to anemia and extramedullary hematopoiesis

Exact source: MP:0000067

Members (34):
Acp5, Atp6v0d2, Ccdc154, Clcn7, Col1a1, Csf1, Csf1r, Ctsk, Dcstamp, Esrra, Fermt3, Fos, Gab2, Gsn, Hcst, Jdp2, Kl, Lep, Lrrk1, Mitf, Mmp9, Nfkb2, Ostm1, Sbno2, Siglec15,
Snx10, Spi1, Src, Tcirg1, Tnfrsf11a, Tnfsf11, Traf6, Trp53, Tyrobp
